Cell type: Endothelial cell, Aortic valve
Species: Homo sapiens
Database: CellMarker 2.0
Cell Ontology: CL:0000115
Papers: Palmdelphin Regulates Nuclear Resilience to Mechanical Stress in the Endothelium. Circulation 2021 (PMID 34636652)
Tissue: Aortic valve
Condition: normal

Marker genes (3):
- PECAM1 (platelet and endothelial cell adhesion molecule 1): experiment (PMID 34636652)
- KDR (kinase insert domain receptor): experiment (PMID 34636652)
- CDH5 (cadherin 5): experiment (PMID 34636652)
